DPF2
Homo sapiens, Enrichr library Enrichr Submissions TF-Gene Coocurrence

Set type: genes that most often occur with a transcription factor in gene lists submitted by users
Resource: http://amp.pharm.mssm.edu/Enrichr

Genes (299):
ABCF1, ACIN1, ACLY, ACTB, ACTG1, ACTN1, ACTN4, ADD1, AHNAK, ALDOA, ANXA2, ARF4, ARHGDIA, ARHGEF2, ARID1A, ATP5F1A, ATP5F1B, ATXN2, ATXN2L, AURKB, BCLAF1, BHLHE40, BRD2, BTG1, BTG2,
CAPN1, CAPZB, CCT2, CCT5, CCT7, CD81, CDKN1A, CFL1, CHD4, CHD7, CIRBP, CLTC, CNBP, CPNE1, CS, CSTB, CTDSP2, CTNNB1, CTPS1, CTTN, DDIT4, DDOST, DDR2, DDX17, DDX21,
DDX39A, DDX3X, DDX5, DEK, DHX15, DNAJA1, DNMT1, DNPEP, DPYSL2, DUSP1, DYNC1H1, DYNLL1, EEF1A1, EEF1D, EEF1G, EEF2, EGR1, EHD1, EIF1, EIF2S2, EIF3A, EIF3B, EIF3D, EIF3G, EIF4A2,
EIF4A3, EIF4B, EIF4G1, EIF4G2, ENO1, EPRS1, EWSR1, FASN, FBL, FLNA, FLNB, FOS, FTH1, G3BP1, GAPDH, GATAD2A, GPI, GSTP1, GTF2I, GTPBP4, H1-2, H3-3B, HCFC1, HDAC1, HDGF,
HHAT, HMGA1, HNRNPA1, HNRNPA2B1, HNRNPAB, HNRNPC, HNRNPD, HNRNPF, HNRNPH1, HNRNPK, HNRNPL, HNRNPM, HNRNPU, HOOK1, HOOK2, HSP90AA1, HSP90AB1, HSP90B1, HSPA5, HSPA8, HSPA9, HSPB1, HSPD1, HSPH1, ILF3,
IRF2BP2, ITM2C, JUN, JUNB, JUND, KAT7, KDM2A, KHDRBS1, KHSRP, KLF6, KPNA2, KPNB1, LARP1, LASP1, LDHA, LGALS1, LMNA, LMNB1, LRIG1, MAP7D1, MARCKSL1, MAT2A, MATR3, MAX, MCM2,
MCM3, MCM7, MKNK2, MLF2, MRPL41, MRPS12, MRPS7, MRTFA, MSN, MTA2, MTDH, MYBBP1A, MYC, MYH9, MYO18A, NAP1L1, NCOA3, NCOR1, NCOR2, NOLC1, NONO, NOP56, NPM1, NPPC, NUCKS1,
NUCLEOLIN, NUDC, NUMA1, NUP153, NXF1, P4HB, PABPC1, PARP1, PCBP1, PCBP2, PDPK1, PFN1, PGK1, PHGDH, PIGU, PITRM1, PKM, PKN1, PLEC, POLR1B, POLR1G, POLR2A, PPP2R1A, PRDX1, PRKCSH,
PRNP, PRPF3, PRPF8, PRRC2A, PSAP, PSMA5, PSMA7, PTBP1, PTGES3, PTPN1, PUF60, PUM1, PUM2, PXDN, RACK1, RALY, RAN, RBM14, RBM39, RCC2, RELA, RERE, RNPS1, RPL12, RPL13,
RPL13A, RPL19, RPL3, RPL8, RPLP0, RPLP2, RPS11, RPS14, RPS15, RPS19, RPS2, RPS24, RPS3, RPS6, RPS9, RTN4, SAFB, SERBP1, SET, SF1, SF3A1, SF3B1, SF3B2, SF3B3, SFPQ,
SIN3A, SLC3A2, SMARCA4, SMARCB1, SMARCC1, SMARCC2, SNRNP70, SPTBN1, SQSTM1, SRCAP, SRRM1, SRRM2, SRRT, SRSF1, SRSF11, SRSF2, SRSF3, SRSF6, SRSF9, SSRP1, STAT3, STIP1, STMN1, TAGLN2, TFRC,
THRAP3, TMPO, TOP1, TOP2A, TPI1, TRA2B, TRAF3, TRIM28, TUBA1A, TUBA1B, TUBA4A, TUBB, TXNIP, U2AF2, UBA1, UBAP2L, UBC, UBTF, VIM, YBX1, YBX3, YWHAE, YWHAZ, ZYX
